Organism: Homo sapiens
Source: HGNC gene groups

Members (12):
DAD1 DDOST KRTCAP2 MAGT1 OST4 OSTC RPN1 RPN2 STT3A STT3B TMEM258 TUSC3

Gene group: Oligosaccharyltransferase complex subunits (OST)
Oligosaccharyltransferase or OST ( EC 2.4.1.119 ) is a membrane protein complex that transfers a 14- sugar oligosaccharide from dolichol to nascent protein. It is a type of glycosyltransferase. The sugar Glc 3Man 9GlcNAc 2 (where Glc= Glucose, Man= Mannose, and GlcNAc= N-acetylglucosamine ) is attached to an asparagine (Asn) residue in the sequence Asn-X- Ser or Asn-X- Thr where X is any amino acid except proline. This sequence is called a glycosylation sequon. The reaction catalyzed by OST is the central step in the N -linked glycosylation pathway. References: PMID:21614585, PMID:30312397.
Identifier: HGNC group 445
